Organism: Gallus gallus
Source: miRDB v6.0
Method: targets predicted by MirTarget, scored from 50 to 100; a score above 80 is most likely real

Predicted targets, score 80 to 90 (43):
- ADSS1 (adenylosuccinate synthase 1)
- ANXA7 (annexin A7)
- ATP2B1 (ATPase plasma membrane Ca2+ transporting 1)
- B3GNT2 (UDP-GlcNAc:betaGal beta-1,3-N-acetylglucosaminyltransferase 2)
- C1QTNF6 (C1q and TNF related 6)
- CCDC30 (coiled-coil domain containing 30)
- COL19A1 (collagen type XIX alpha 1 chain)
- CSNK1A1 (casein kinase 1 alpha 1)
- DDX25 (DEAD-box helicase 25)
- DSP (desmoplakin)
- EEFSEC (eukaryotic elongation factor, selenocysteine-tRNA specific)
- EGR1 (early growth response 1)
- EPAS1 (endothelial PAS domain protein 1)
- EVC2 (EvC ciliary complex subunit 2)
- FEM1A (fem-1 homolog A)
- GAK (cyclin G associated kinase)
- GALNT7 (polypeptide N-acetylgalactosaminyltransferase 7)
- GREM2 (gremlin 2, DAN family BMP antagonist)
- HIC2 (hypermethylated in cancer 2)
- LRRC2 (leucine rich repeat containing 2)
- MAGI3 (membrane associated guanylate kinase, WW and PDZ domain containing 3)
- MDH1B (malate dehydrogenase 1B)
- MLLT3 (MLLT3, super elongation complex subunit)
- NDST4 (N-deacetylase and N-sulfotransferase 4)
- NEMP2 (nuclear envelope integral membrane protein 2)
- NFATC1 (nuclear factor of activated T-cells 1)
- PRL (prolactin)
- PTHLH (parathyroid hormone like hormone)
- PYCR3 (pyrroline-5-carboxylate reductase 3)
- RAI14 (retinoic acid induced 14)
- RCOR1 (REST corepressor 1)
- RNF5 (ring finger protein 5)
- SNAP23 (synaptosome associated protein 23)
- SSH1 (slingshot homolog 1 (Drosophila))
- THAP10 (THAP domain containing 10)
- TRAM1L1 (translocation associated membrane protein 1-like 1)
- TRAPPC9 (trafficking protein particle complex 9)
- TTC3 (tetratricopeptide repeat domain 3)
- U2AF1 (U2 small nuclear RNA auxiliary factor 1)
- UBE2N (ubiquitin conjugating enzyme E2 N)
- WDTC1 (WD and tetratricopeptide repeats 1)
- YPEL2 (yippee like 2)
- ZBTB43 (zinc finger and BTB domain containing 43)

Predicted targets, score 90 to 100 (20):
MFSD8, LOC101752166, F3, C15ORF40, OTUD3, HID1, PDE4D, CYP51A1, MCM3, RNF19A, SCN8A, DDI2, STAM, CSGALNACT2, LOC422295, SLC6A2, MORF4L1, SUZ12, BCO1, SRSF11

Transcript models since retired from RefSeq, score 80 or more (40):
- XM_001234280
- XM_004937253
- XM_004940450
- XM_004945538
- XM_004947487
- XM_004949386
- XM_015275530
- XM_015275613
- XM_015275614
- XM_015277592
- XM_015278054
- XM_015278055
- XM_015278056
- XM_015278058
- XM_015278540
- XM_015281392
- XM_015282969
- XM_015283954
- XM_015284806
- XM_015287500
- XM_015291054
- XM_015291055
- XM_015292027
- XM_015292135
- XM_015292139
- XM_015295784
- XM_015295785
- XM_015297292
- XM_015297810
- XM_015298549
- XM_015300258
- XM_015300259
- XM_015300294
- XM_015300303
- XM_015300310
- XM_015300318
- XM_015302207
- XM_015302209
- XM_415120
- XM_417326

microRNA: gga-miR-1758
